Gene list: methyltransferase activity (GO:0008168)
Species: Caenorhabditis elegans
Database: WormEnrichr library GO Molecular Function AutoRIF Predicted zscore
Set type: genes predicted for the term from their co-expression with genes already linked to it

Genes (200):
citk-1, spr-4, gei-6, cht-1, chdp-1, lido-9, hlh-2, cdh-4, swsn-2.2, gei-4, inx-2, swan-1, mig-14, mis-12, rgs-7, W05H9.2, emb-5, snfc-5, lsy-2, htz-1, F52D10.2, ani-1, kbp-2, mdf-2, ced-9,
cya-1, rif-1.1, dpy-26, F54D5.5, sex-1, F33H2.3, F16B12.6, dsh-2, spdl-1, lsd-1, set-10, ari-1.2, pri-1, ung-1, ubc-3, rpa-1, amx-1, C35E7.5, ZK1053.4, apr-1, nono-1, jhdm-1, cdk-1, cdc-25.2, mrg-1,
rsp-6, top-2, epg-2, lin-65, hst-6, sur-2, F48F7.6, sop-2, spr-3, prp-8, hda-3, efl-1, cdk-4, skp-1, mab-20, hsr-9, lag-1, ubr-5, bmk-1, dscc-1, hcf-1, coh-1, zen-4, EEED8.15, pkn-1,
flh-1, cnt-2, ceh-83, edc-4, cec-4, hrpa-1, C04A11.2, cec-5, cdl-1, fbxc-51, cdc-5L, mcm-7, sms-2, set-21, smc-3, sys-1, C01G6.3, pig-1, ztf-11, cyb-1, cfim-2, swsn-4, ccep-97, sftb-1, C39B5.2,
atg-16.1, ddx-17, rgr-1, pola-1, rtfo-1, brf-1, bath-9, citk-2, capg-2, swsn-1, T05H10.4, pen-2, inx-3, xpo-1, lin-53, pcmd-1, div-1, attf-2, cec-8, kle-2, fzy-1, ndc-80, mcm-3, hrpf-2, nrd-1,
swsn-6, asd-1, C02B10.4, swsn-9, aly-3, mcd-1, scc-1, unc-37, bet-2, F12F6.1, cyk-4, rbr-2, dpy-28, rsp-2, C17E4.20, capg-1, hmg-1.2, ZK154.5, hcp-6, tba-1, syf-3, ham-3, alg-2, dnj-23, pbrm-1,
sdc-1, lin-15B, F28H6.4, Y82E9BR.17, lsy-12, let-418, pqn-65, bltp-2, teg-4, bra-1, ulp-2, wdr-5.1, ced-4, baz-2, rnr-1, dpff-1, hel-1, swsn-7, nrde-3, icp-1, F44F1.6, pcn-1, gfl-1, gon-4, pqe-1,
epg-7, panl-3, cam-1, Y82E9BR.1, rad-54.L2, gfi-3, mcm-4, lin-35, cdt-1, isw-1, lex-1, utx-1, R09F10.3, adr-1, jmjd-2, C07D10.5, chd-3, tam-1, knl-1, M02D8.3, pap-1, set-1, top-1, bub-3, phf-15
